Gene class: Neuronal ceroid lipofuscinosis
Species: Homo sapiens
Database: Human Protein Atlas

Genes (14):
GRN, CLN6, CTSF, KCTD7, MFSD8, CTSD, CLN5, ATP13A2, CLN3, DNAJC5, PPT1, TPP1, CLN8, CLCN6
